Organism: Danio rerio
Source: Gene Ontology annotations
Aspect: molecular function
Evidence codes: IBA biological aspect of ancestor; IEA electronic annotation

Genes annotated directly (2):
- srp54 (signal recognition particle 54): enables, IEA; IBA
- srp72 (signal recognition particle 72): enables, IEA

GO term: 7S RNA binding
Binding to a 7S RNA, the RNA component of the signal recognition particle (SRP).
Identifier: GO:0008312
Parent terms: is a RNA binding
